GO term: 5-alpha-androstane-3-beta,17-beta-diol dehydrogenase (NADP+) activity
Species: Homo sapiens
Database: Gene Ontology annotations
Description: Catalysis of the reaction: 5-alpha-androstane-3-beta,17-beta-diol + NADP+ = 17-beta-hydroxy-5-alpha-androstan-3-one + H+ + NADPH.
Identifier: GO:0047024
Synonyms: 5alpha-androstane-3beta,17beta-diol dehydrogenase activity
Parent terms: is a 3-beta-hydroxysteroid 3-dehydrogenase (NADP+) activity
Aspect: molecular function
Evidence codes: EXP inferred from experiment; IBA biological aspect of ancestor; IDA direct assay; IEA electronic annotation

Genes annotated directly (6):
- AKR1C1 (aldo-keto reductase family 1 member C1): enables, EXP PMID:14672942; EXP PMID:19218247; IEA
- AKR1C3 (aldo-keto reductase family 1 member C3): enables, EXP PMID:14672942; IEA
- AKR1C4 (aldo-keto reductase family 1 member C4): enables, EXP PMID:14672942; IEA
- HSD17B6 (hydroxysteroid 17-beta dehydrogenase 6): enables, IDA PMID:11360992; IDA PMID:11513953; IEA
- HSD17B7 (hydroxysteroid 17-beta dehydrogenase 7): enables, EXP PMID:12574203; IDA PMID:12732193; IDA PMID:19772289; IEA; 1 more
- HSD3B1 (hydroxy-delta-5-steroid dehydrogenase, 3 beta- and steroid delta-isomerase 1): enables, EXP PMID:1401999; IEA
